Organism: Drosophila melanogaster
Source: Gene Ontology annotations
Aspect: biological process
Evidence codes: IMP mutant phenotype

Genes annotated directly (1):
- sra (sarah): involved in, IMP PMID:16222229

Further genes annotated to more specific terms (1):
- Miro (Mitochondrial Rho)

GO term: positive regulation of mitochondrial membrane permeability
Any process that increases the frequency, rate or extent of the passage or uptake of molecules by the mitochondrial membrane.
Identifier: GO:0035794
Synonyms: positive regulation of transport across mitochondrial membrane
Parent terms: is a regulation of mitochondrial membrane permeability; is a positive regulation of membrane permeability
Child terms with annotated genes: mitochondrial outer membrane permeabilization involved in programmed cell death (1)
